Organism: Homo sapiens
Source: Enrichr library GO Biological Process 2026
Set type: genes annotated to a Gene Ontology biological process
Resource: http://www.geneontology.org/

Genes (11):
NCOR1, HDAC3, ZNF451, SIN3A, CTNNBIP1, NCOR2, MYC, HEY2, THRA, SUMO1, SIN3B

Gene set: Negative Regulation of DNA-templated Transcription Initiation (GO:2000143)
